TOLEDO
Homo sapiens, Harmonizome dataset CCLE Cell Line Gene Expression Profiles

disease: diffuse large cell lymphoma, non-Hodgkins (Cell Line Ontology, CLO_0009382)

Set type: cell line
Association: gene-cell line associations by differential expression of gene across cell lines
Measurement: gene expression by microarray

High expression (602):
UMODL1, TCL1B, ASXL1, VAMP4, GTF2A2, INCENP, URB2, CDHR3, HELQ, DHX9, TADA1, KCNA3, LIMD2, KICS2, BUB1, BMP3, DDX46, CPSF6, FSAF1, ASPM, NUP160, IGLV3-25, AFF3, CLEC2D, ZNF92,
FCN2, ALKAL2, BEST3, DTX1, SUV39H1, CEP350, ORC6, DEPDC1B, FAIM, RRM1, PRSS55, NEBL, TAF5L, CDH20, C2CD3, IGLV2-14, BTK, CCDC191, KLHL11, NSMCE1, ZBTB37, NSL1, UCP3, RRP8, ABHD15,
LOC100128751, NOL11, ZBTB24, NUP133, KLRC4, PSMA8, ATRX, MTMR1, WDR89, LOC100505549, PAXBP1, ZBTB33, EPM2A, PLK4, MMAA, ZNF696, DTL, FANCB, TTC21A, OMD, S1PR4, ZNF385B, TMEM131L, ZNF672, DIAPH2,
UTP25, C10orf71, DDX54, LIN54, RACGAP1P1, PYM1, TMPRSS11B, NXF1, MAPKBP1, WDFY4, MIS18A, LOC100506403, CREB1, CLP1, NOP2, P2RY10, TIFA, ITFG2, LIPJ, RUBCNL, MCTS1, TRAPPC8, RBL1, OFD1, CLK2,
OR7A17, ZNF335, FAM120C, TBR1, UTP14A, ICOSLG, DDX23, STMN1, LRRC14, CAGE1, MRPS18C, E2F8, IKZF2, RESF1, CABLES2, IL17RE, MTREX, YAF2, GPR22, MTERF3, HIGD1B, CCDC112, IRGC, C1orf87, EIF4A3,
MPEG1, SMC1A, OTUD4, WDR4, NAA15, CENPF, DGKA, ZNF236, CYBB, SEC24B, ZNF182, SPDYE1, ZNF398, ELF2, SRSF2, CENPL, CPSF4, SLC9A7, CCT2, HSPA6, RGS19, SDAD1, GON4L, NACA2, LDHAL6A,
XPNPEP2, CYP2C8, HNRNPDL, LOC100506071, C12orf42, NRF1, KANSL2, ZNF70, ANP32CP, IGLV5-45, BCL7A, SCAF4, USP42, RGS16, PRPF3, TRIM61, SNORA68, RSBN1L, ZC4H2, HEY2, BCL2, GNPAT, EXO1, ZNF101, TAS2R9,
CLASP2, C5orf47, BLMH, NXNL2, MRE11, CDKN2AIP, POLA1, SLC25A19, BCL2L11, PRPS1, CST13P, FASTKD3, ZNF740, SH2D4B, SP2, JMJD4, LLPH, FOXP1, SCAF11, LARP7, BAHCC1, ELK4, PAXIP1, MAD2L1, PRPF19,
PLD4, ZNF18, LEP, ZNF195, ZC3H8, ENAM, ZBTB39, TWNK, TNP1, DIS3L2, MLH3, USP49, MRO, AA06, SPIB, ABHD18, POLR2G, NSRP1, U2AF1, TASL, ZNF273, RFC3, HSD17B10, FLJ32154, LRTM3,
IBA57, SNTA1, TBC1D25, GRM1, COG2, OR11A1, RFPL1, FAM76B, ZNF7, CBLL1, CENPI, ZNF41, THAP9, IFNLR1, SLBP, GTF2I, TRAF3, ZMYM3, DDIAS, STAG2, ARID2, ZNF107, SYCN, C1orf35, INTS15,
LSM6, PWWP2A, LCN8, ATXN7L1, CEMP1, MCUB, TOP1, HNRNPU, NUSAP1, CLEC4A, GCSAM, SPACA1, ZNF479, LOC653160, ATP23, WNT16, DNASE1L3, LOC171391, GH1, ZNF124, PLG, TTC7A, TOP2B, HDIP1, LOC285889,
ZNF3, UBL4A, RO60, CLEC4C, ACTR5, RETNLB, CDC40, SP4, R3HCC1L, TEPSIN, ELAC1, BARD1, LOC285692, AGXT2, CDCA5, NGLY1, ZNF480, RPS6KB1, CRHR1, FREY1, NUDT1, VPS13B, LAS1L, ZNF891, NUP107,
PYCR3, ZNF143, ACBD3, LDLRAD4, GPBP1, TTLL11, SPINDOC, INTS2, E2F1, PER2, FCGR3B, SLC32A1, EBF1, LOC100128361, NIBAN3, PCDH9, AHCTF1, DCP1B, GART, LOC100128993, YEATS4, FEN1, GPR82, KLHL34, HRK,
METTL14, ITPRIPL1, FCRLA, C11ORF48, PDILT, ZNF250, H2BC14, PAIP2, CACYBP, COL25A1, TNFRSF13B, ZNF75D, HAUS7, KIF14, PLEKHA2, PIN4, RFPL3S, TPR, STEEP1, CLECL1, ING2, BBS7, SMC5, RPGR, ZNF786,
SMARCE1, RPA4, RFX5, CNOT2, NKRF, TMEM225, ZNF227, DKC1, SH3TC1, TROAP, ZNF366, PLCL2, CTDP1, SIT1, SIGLECL1, PRUNE1, RNF2, MIS18BP1, KRT77, AFF1, SASH3, GPR83, FLG2, TLR7, CEP72,
MYLK3, RNF138, OR5P3, PHF12, PKD1L1, RBBP6, KANSL1L, GPR18, HMGB2, CIMIP1, RBM14, CD38, VPREB1, TCF3, PTPN2, CCDC69, TIMM8A, RP2, ANKRD33B, KNL1, MTBP, DIP2A, SHCBP1L, TRMT1L, AP1AR,
KCNJ12, RBM41, LAMTOR2, AVPR1A, C8orf33, MSI2, CRYBA1, GPATCH4, SH3BP5L, LOC100506371, KDM8, GTSF1L, RMC1, RBM15, UCHL5, POLD3, L3MBTL3, RPUSD2, CBX2, MAGOHB, H4C4, HDAC8, POLG2, MOG, LOC100506405,
RAG1, TADA2A, ZNF669, CD79B, CCR7, TAF4, TIMELESS, PTGER4, C1orf220, SON, PIK3AP1, ASB8, LINC02693, DDX59, HMGB3P1, H4C3, TAPT1, OR5E1P, ZNF692, MTR, RCSD1, CEP76, CENPU, C8orf76, LMOD3,
ZNF138, SMARCA5, INTS12, WASF1, GLRX2, CHST15, FAAP100, LINC00474, NACA4P, MINAR1, TRAK1, PSMA1, GAB3, ENOPH1, MATR3, ZNF71, LRRC55, MEX3C, FDXACB1, VPREB3, NUP42, PCGF5, LOC339593, ATP5MC2, IGSF6,
MYBPH, RRN3P2, HAUS3, SMC3, ZNF416, SPAG5, ALYREF, ZC3H10, IL2, NCKAP1L, ESPL1, MCM8, PHF20L1, ABRA, ITGB1BP2, SETMAR, BANK1, STIP1, ADCK5, RASGEF1B, NKAP, RAB3IP, ZNF296, C1QB, AP4M1,
TRABD, NPBWR2, SPTY2D1, NRAP, RBBP7, RAG2, GGA3, POU2F1, TCL1A, HMGB1, TOP2A, ZNF207, ZNF510, KIF15, SYCP1, NVL, MLNR, AFF2, TRAPPC11, NREP, CRAMP1, TSR2, LOC100128239, TLR8, C1orf74,
SS18L2, RASGRP2, FCRL1, CD1A, RGS1, ZBTB18, RUNX1-IT1, PHRF1, MIR17HG, CWF19L2, KLHL15, SOCS7, RNF144B, C2orf42, OTUD5, IRAK4, IGLL1, CCNF, SAXO6, LOC285095, UPF3B, EPRS1, CRISP1, H4C7, NLRC4,
THUMPD2, CHST12, TRMT61A, PRKAG3, SGO1, NPL, DCP1A, SCARA5, MBTD1, EXOC8, SCML2, EHMT1, TOR3A, TCP10L, RBM33, SLC25A53, RHOH, ANKRD49, BNIP2, KLHL12, CEP295, LOC374443, ILF2, STK39, SEC22C,
ZNF800, ME2, RAD9A, PIK3CD, DNAJC24, INTS4, MBNL3, PPP4R2, MTNR1B, SNX22, ZNF37A, CAND1, PGBD1, PRPS1L1, GK2, MED1, TSHR, MYBL2, MEF2D, MTNAP1, STRADA, THOC2, TRPC7, NEIL1, MPHOSPH10,
PARP15, CDCA7

Low expression (196):
P2RY13, DEF8, PRR19, PLD3, CDC50A, NFIC, GTF2IRD1, PIMREG, CDC42BPG, TGM5, CCR8, KDELR1, MIR23AHG, SCAF1, ATP2B4, CRY1, RAP1GAP, MAN1B1, DLG5, EMC6, TNFRSF1A, LTB4R2, ACADVL, KIF5B, CBY1,
PSAP, PKD1L1-AS1, ZNF629, SUOX, ARF4, DMRTA1, SLC17A5, MTHFSD, GAS2L1, DCTN4, DYNC1LI2, ARHGEF10L, B4GALT5, CRK, TMEM61, IL1A, HDLBP, CCDC63, FAM99B, HTR3A, KCNF1, PLEKHA1, CYSTM1, AKT1S1, ECHDC2,
FURIN, DGKQ, TMEM184B, NCS1, OR5J2, APBA1, CYB5D2, SLC7A11, DNAAF3, PLEKHG3, NPBWR1, LOC100130992, GSE1, MAN2C1, BTBD3, SLC75A1, GNA14, GIPC1, PAX1, STAT1, YWHAE, COQ9, ERVFRD-1, ATP13A2, RAB3D,
FNIP2, KRT81, CRNDE, SLC30A9, SLC33A1, LOC100506526, RAB18, SYNJ2BP, PIGV, WDFY3, UNC13B, CES2, MVB12A, RHOC, SKI, TMED10, KDELR3, NDFIP1, MAIP1, CSTB, CUBN, FAN1, GNPDA1, GRIN2D, DOCK5,
RNF149, CTSL, GNLY, AGAP1, SH3BP2, RTN4, LIMA1, HTN1, SELENOW, BBS2, LOC100505978, LOC100286922, FAM219B, ANKRD34A, IDH1, ATN1, PSMB5, ZNF697, PSME3IP1, LOC375196, SHBG, SACK1H, LOC401052, ANXA1, KCNA4,
SNX14, NLGN2, PRNT, TUB, CLRN3, PLSCR1, ZC3H15, ATP2C1, CDH11, ATP6V0D1, FAM13A, RNF11, RAB7A, MGAT4B, SDR16C5, ZNF580, ZCCHC14, DRC4, PHACTR4, ACTN1, KIAA0753, CKLF, MIR22HG, CMTM4, LINC00311,
TEAD4, LDLR, DCAF12L1, PRB1, CYP20A1, PLOD3, COX7A2, ARHGEF15, SULT1B1, GABARAP, MAGEA1, TRAK2, MINK1, METRNL, SHB, MUC6, CEACAM19, KCTD11, LAPTM4B, NKX2-2, RAPH1, CERS6, MAGI1, FZD4, FAM234A,
PTGFRN, FASTKD2, PDZD7, DNAJC1, DHRS1, COQ10B, PIEZO1, C3orf36, NUDT14, USP40, LRP3, RAB32, PACS2, RAI1, KDELR2, SYNJ2, AGAP3, TXN, MRAP2, DNAJB2, GOT2
